Organism: Homo sapiens
Source: miEAA, miRPathDB GO Biological process mature

microRNAs (2):
- hsa-miR-101-3p
- hsa-miR-1207-5p

microRNA set: central nervous system vasculogenesis
